Relations of Homo sapiens NEBL in MSigDB transcription factor motif sets, through Pathway Commons

NEBL has its expression controlled by ATF3; FOXA1; FOXF2; JUN; LHX3; MYOD1; PITX2; SF1; TCF3; VSX1.